acute myocarditis
Homo sapiens, Harmonizome dataset DISEASES Text-mining Gene-Disease Association Evidence Scores

Set type: disease
Association: gene-disease associations from automated text-mining of biomedical literature
Measurement: association by text-mining

Genes (91):
TNNT2, PRF1, TNNI3, IFNA6, TNFSF8, DMGDH, CUX2, CD70, ACE, NTSR1, IFNA5, SCGB1D2, NPPB, IFNA13, TLR3, PIK3C2A, SARDH, CA5B, TNFSF9, CHM, TLR8, CD4, COQ9, TXN, GPR148,
EOMES, OSM, CD27, LSR, IL10, TNF, FANCB, CD40, CD3D, LGALS9, CRP, RBMS1, MYH6, ICAM1, AIF1, CTF1, KCNA5, SPSB1, FDFT1, CD68, HTN3, TLR4, GNLY, CAV2, NEFM,
FASLG, HES5, PRIMA1, CD86, ADM, GZMA, TNC, CCL2, MYD88, IL1A, CD40LG, IL17A, ATP11A, SOCS1, VCAM1, FBXO17, IL1B, NPPC, HLA-B, MRC1, ARG1, IL6, CISH, FOXP3, CCNE1,
TNFRSF1A, THY1, RPS6, CAV3, MMP2, CXCL8, B3GAT1, NPY, ACP3, NOS3, GOT1, JUN, FN1, GOT2, GRB2, VEGFA
